# hereditary lymphedema IC

Organism: Xenopus tropicalis
Source: Alliance of Genome Resources disease annotations
Evidence codes: IEA electronic annotation

A hereditary lymphedema characterized by autosomal dominant inheritance that has material basis in mutation in the GJC2 gene on chromosome 1q42.

Associated genes (1):
- gjc2 (gap junction protein gamma 2): implicated via orthology, IEA based on GJC2 (Hsa)

Identifier: DOID:0070208
Synonyms: LMPH1C; LYMPHATIC MALFORMATION 3
Parent terms: is a hereditary lymphedema; is a autosomal dominant disease
